microRNA set: RP5-1077H22.2
Species: Homo sapiens
Database: miEAA, NPInter mature

microRNAs (1):
hsa-miR-6884-5p
